Organism: Mus musculus
Source: CellMarker 2.0
Tissue: Small intestine
Condition: normal

Marker genes (2):
- Lyz2 (lysozyme 2): experiment (PMID 31618654)
- Lyz1 (lysozyme 1): experiment (PMID 31618654)

Cell type: Macrophage, Small intestine
Cell Ontology: CL:0000235
Papers: Transcriptional atlas of intestinal immune cells reveals that neuropeptide α-CGRP modulates group 10 innate lymphoid cell responses. Immunity 2019 (PMID 31618654)
